# tRNA-specific adenosine deaminase activity

Organism: Bos taurus
Source: Gene Ontology annotations
Aspect: molecular function
Evidence codes: IBA biological aspect of ancestor; IEA electronic annotation

Catalysis of the reaction: adenosine + H2O = inosine + NH4+, in a tRNA molecule.

Genes annotated directly (4):
- ADARB2 (adenosine deaminase RNA specific B2 (inactive)): enables, IBA
- ADAT2 (adenosine deaminase tRNA specific 2): enables, IEA
- ADAT1 (adenosine deaminase tRNA specific 1): enables, IEA
- ADAR (adenosine deaminase RNA specific): enables, IBA

Identifier: GO:0008251
Synonyms: tRNA-adenosine deaminase activity
Parent terms: is a adenosine deaminase activity; is a catalytic activity, acting on a tRNA
Child terms with annotated genes: tRNA-specific adenosine-37 deaminase activity (1); tRNA-specific adenosine-34 deaminase activity (1)
